Organism: Homo sapiens
Source: Harmonizome dataset GeneRIF Biological Term Annotations
Set type: biological term
Association: gene-biological term associations from literature-supported statements describing functions of genes
Measurement: association by literature curation

Genes (10):
- CD163 (CD163 molecule)
- MIR98 (microRNA 98)
- TLR2 (toll like receptor 2)
- IL15 (interleukin 15)
- NR3C1 (nuclear receptor subfamily 3 group C member 1)
- SELP (selectin P)
- CCL5 (C-C motif chemokine ligand 5)
- IL6 (interleukin 6)
- THPO (thrombopoietin)
- LEP (leptin)

Gene set: methylprednisolone
